# focal segmental glomerulosclerosis

Organism: Xenopus laevis
Source: Alliance of Genome Resources disease annotations
Evidence codes: IEA electronic annotation

A clinicopathological syndrome or diagnostic term for a type of glomerular injury that has multiple causes, primary or secondary. Clinical features include PROTEINURIA, reduced GLOMERULAR FILTRATION RATE, and EDEMA. Kidney biopsy initially indicates focal segmental glomerular consolidation (hyalinosis) or scarring which can progress to globally sclerotic glomeruli leading to eventual KIDNEY FAILURE.

Associated genes (20):
- trim8.L (tripartite motif containing 8 L homeolog): implicated via orthology, IEA based on TRIM8 (Hsa)
- hspb1.S (heat shock protein family B (small) member 1 S homeolog): marker via orthology, IEA based on HSPB1 (Hsa)
- trpc6.L (transient receptor potential cation channel, subfamily C, member 6 L homeolog): implicated via orthology, IEA based on TRPC6 (Hsa)
- actn4.S (actinin alpha 4 S homeolog): implicated via orthology, IEA based on ACTN4 (Hsa)
- vwf.L (von Willebrand factor L homeolog): marker via orthology, IEA based on VWF (Hsa)
- ppp3ca.S (protein phosphatase 3, catalytic subunit, alpha isozyme S homeolog): marker via orthology, IEA based on PPP3CA (Hsa)
- rap1gap.S (RAP1 GTPase activating protein S homeolog): marker via orthology, IEA based on RAP1GAP (Hsa)
- actn4.L (actinin alpha 4 L homeolog): implicated via orthology, IEA based on ACTN4 (Hsa)
- ppp3cb.S (protein phosphatase 3, catalytic subunit, beta isozyme S homeolog): marker via orthology, IEA based on PPP3CB (Hsa)
- shh.L (sonic hedgehog L homeolog): marker via orthology, IEA based on SHH (Hsa)
- shh.S (sonic hedgehog S homeolog): marker via orthology, IEA based on SHH (Hsa)
- trim8.S (tripartite motif containing 8 S homeolog): implicated via orthology, IEA based on TRIM8 (Hsa)
- ppp3ca.L (protein phosphatase 3, catalytic subunit, alpha isozyme L homeolog): marker via orthology, IEA based on PPP3CA (Hsa)
- ppp3cb.L (protein phosphatase 3, catalytic subunit, beta isozyme L homeolog): marker via orthology, IEA based on PPP3CB (Hsa)
- hspb1.L (heat shock protein family B (small) member 1 L homeolog): marker via orthology, IEA based on HSPB1 (Hsa)
- trpc6.S (transient receptor potential cation channel, subfamily C, member 6 S homeolog): implicated via orthology, IEA based on TRPC6 (Hsa)
- cd2ap.L (CD2-associated protein L homeolog): implicated via orthology, IEA based on CD2AP (Hsa)
- cd2ap.S (CD2-associated protein S homeolog): implicated via orthology, IEA based on CD2AP (Hsa)
- tmem63c.L (transmembrane protein 63C L homeolog): marker via orthology, IEA based on TMEM63C (Hsa)
- rap1gap.L (RAP1 GTPase activating protein L homeolog): marker via orthology, IEA based on RAP1GAP (Hsa)

Further genes annotated to more specific terms (18):
- anxa5.L (annexin A5 L homeolog)
- anxa5.S (annexin A5 S homeolog)
- crb2.L (crumbs 2, cell polarity complex component L homeolog)
- crb2.S (crumbs 2, cell polarity complex component S homeolog)
- inf2.L (inverted formin, FH2 and WH2 domain containing L homeolog)
- inf2.S (inverted formin, FH2 and WH2 domain containing S homeolog)
- myo1e.2.L (myosin IE, gene 2 L homeolog)
- myo1e.L (myosin IE, gene 1 L homeolog)
- myo1e.S (myosin IE, gene 1 S homeolog)
- nphs2.L (NPHS2 podocin L homeolog)
- nphs2.S (NPHS2 podocin S homeolog)
- nr3c1.L (nuclear receptor subfamily 3 group C member 1 L homeolog)
- nr3c1.S (nuclear receptor subfamily 3 group C member 1 S homeolog)
- pax2.L (paired box 2 L homeolog)
- pax2.S (paired box 2 S homeolog)
- pla2g7.L (phospholipase A2 group VII L homeolog)
- plce1.L (phospholipase C epsilon 1 L homeolog)
- plce1.S (phospholipase C epsilon 1 S homeolog)

Identifier: DOID:1312
Synonyms: FGS; focal glomerular sclerosis; Focal Glomerulosclerosis; Focal Sclerosing Glomerulonephritides; Focal Sclerosing Glomerulonephritis; FSGS
Parent terms: is a glomerulosclerosis
Child terms with annotated genes: nephrotic syndrome type 2 (11); focal segmental glomerulosclerosis 1 (2); focal segmental glomerulosclerosis 2 (2); focal segmental glomerulosclerosis 5 (2); focal segmental glomerulosclerosis 6 (3); focal segmental glomerulosclerosis 7 (2); focal segmental glomerulosclerosis 9 (2); focal segmental glomerulosclerosis 3 (2)
